ZNF512 (zinc finger protein 512)
Homo sapiens, ChEA3 tissue library, circulatory

Content: genes co-expressed with the factor in samples of this tissue

Co-expressed genes (300):
OSGEPL1, RP11-195B21.3, KIF4B, AP000654.5, VPS26AP1, RP11-6B6.3, THRAP3, HS6ST2, LDAH, NUDCD1, AP000866.1, RP11-618P13.1, CCT5P1, ANKRD20A1, DPY19L2P4, PGK1P2, ZNF214, E2F8, ZNF184, RP11-407P15.1, ANXA2P2, SINHCAFP1, FBXL13, SLC6A2, WSCD2,
EEF1GP2, GRM5, RPL7P22, RP11-560B16.5, ZNF195, PTGES3P3, GLRA2, RP11-56B16.2, AC022182.2, HNRNPA1P32, NPM1P31, TAGLN2P1, CTC-512J14.5, RP13-926M18.1, SNX6P1, RP11-312J18.5, AC073063.10, SLC25A5P5, RP11-447H19.1, ANKRD20A4P, VPS35P1, RP11-101E3.5, RP11-405A12.1, RBMS2P1, RP11-152C15.1,
VPS35, RP11-744K17.8, LDHBP2, RP11-400K9.2, C14orf39, RP11-84C10.1, CTA-313A17.3, RP11-507E23.1, RPS3AP32, TBC1D26, RP1-309K20.6, UBE2NP1, RP11-134K13.2, ZP2, TUBBP2, ERHP1, YWHAZP5, KRT18P7, PSAT1P1, PRIMPOL, FANCM, SUMO1P4, TPTE2, GYG1P1, KRT18P37,
RP11-42O15.2, RP11-90E9.1, RP11-1021N1.1, USP8P1, RP11-144O23.8, AP1B1P1, WTAPP1, OSTCP2, PKD1L3, MYL6P3, RP11-456J20.1, RP11-1084J3.1, RP11-700P18.1, CELA3A, GLRX3P2, ABCD1P2, RP11-500M8.6, ATP6V0E1P2, NLRP13, CTB-1144G6.5, RP3-455H14.1, RP11-142C4.4, SETP2, BCAP31P1, NPM1P9,
RNASEH1P2, AC009263.2, HNRNPA1P58, DENND10P1, RP11-812E19.5, AD000091.3, MTND2P31, RP11-173E2.1, RPL23AP85, ACSBG2, LRRC37A6P, GRAMD4P7, CTD-3145H4.1, OXT, H2AZP3, MED15P7, GLULP6, TRIM60P14, DSG4, CTC-523E23.10, SDAD1P3, SEPTIN14P1, RPL23AP29, COX6A1P3, HMGB1P42,
MED28P8, SEPTIN7P5, RP11-429P7.1, OR4F4, LYPLA1P3, RP11-417L14.1, RP11-359P18.1, RPS7P13, RP11-170L3.7, AP000593.5, RP11-486M3.2, RP11-321L2.3, ARL2BPP6, SEPTIN14P24, OR11K2P, AC073465.1, AC011998.2, OR5AZ1P, AP000275.64, OR4F5, CD46P1, HSP90AB6P, RP11-552J9.9, HMGN2P19, RBISP1,
OR4F17, RP11-665C16.1, NDUFAF4P2, CFL1P6, XXBAC-BPGBPG24O18.1, SPAG11A, THAP12P5, C4orf50, FDPSP3, GAPDHP31, HNRNPA1P73, PSMD8P1, DNAJA1P1, HNRNPKP2, RP13-258O15.1, RP11-136I13.1, DUTP1, RPLP0P7, HMGB1P26, XRCC6P2, PAICSP3, NPM1P28, VDAC1P2, HNRNPDLP2, RRM2P3,
RP11-382N13.3, RP11-156F23.2, HDAC1P2, HMGB1P48, SUMO2P20, CYP51A1P1, TMPRSS15, EIF4EP5, HNRNPA1P8, TUBAP4, IGHV3-16, CCT6P2, RP11-522B15.6, ATP8A2P3, SEPTIN7P4, AC002056.3, GAPDHP76, HAUS1P2, RANP1, AC092573.2, SUCLA2P1, RP4-592A1.2, RP11-1012A1.4, HNRNPA1P46, RP11-809H16.3,
RP11-760D2.10, RP11-760D2.13, RPL13AP17, BCLAF1P2, SDAD1P2, RP11-651P23.2, PSMC1P11, CH17-39B16.1, RP5-878I13.1, RP11-77G22.2, RPS7P15, VDAC1P11, HMGN2P6, PSMD12P1, CTD-2666L21.1, RP5-961K14.1, RP11-449L13.2, SORCS3, RP11-213G2.5, SLC25A5P4, RANP6, GYG1P3, ANKRD20A2P, RPL26P30, RP5-837M10.1,
CNOT7P1, TPTE, ST13P5, CTD-3131K8.1, RP11-477G18.2, SYF2P2, CLIC1P1, RPF2P1, MICOS10P3, DCAF13P1, RPS3AP14, RPS7P5, GLRXP3, RP11-697N18.2, UBA52P3, RP11-1166P10.6, ANKFN1, PHKA1P1, ANXA2P1, HSPD1P5, RP11-278C7.1, LILRP1, C12orf56, HSPA8P7, CTD-2561J22.2,
AC104651.2, UBE2NL, OSTCP6, PTPN2P1, MRPL30P1, RPL5P33, RP11-346M5.1, RP11-379B18.1, AKAP17BP, PPIAP19, CCDC169-SOHLH2, NPM1P34, RP3-467N11.2, RP11-573G6.2, RP4-764D2.1, PRMT8, RP11-83M16.3, RHOQP1, POU5F1P5, GAPDHP71, EEF1E1P1, FDPSP8, MDGA2, GPX6, ADGRF5P1,
FABP5P2, SOHLH2, ATP5MC2P1, SEPTIN7P1, AF196972.4, SPMIP8, ZNF876P, RP11-114F3.2, NANOGNB, ST13P10, HSPD1P2, ST13P12, RPL18AP7, XRCC6P5, RPL9P30, RP11-477G18.1, THAP9, RP11-1072C15.1, UBA3, SPINK5, TAF1B, YBX3P1, GAPDHP24, VEGFD, TWF1P1
